GO term: tRNA methyltransferase activator activity
Species: Drosophila melanogaster
Database: Gene Ontology annotations
Description: Binds to and increases the activity of a methyltransferase.
Identifier: GO:0141106
Parent terms: is a enzyme activator activity; is a methyltransferase regulator activity
Aspect: molecular function
Evidence codes: IBA biological aspect of ancestor

Genes annotated directly (1):
- Trmt112 (tRNA methyltransferase subunit 11-2): enables, IBA
